Organism: Homo sapiens
Source: ChEA3 tissue library, all tissues
Content: genes co-expressed with the factor in samples of this tissue

Co-expressed genes (300):
DUSP1, PPP1R15A, TSC22D3, KLF6, ZFP36, NFKBIA, CXCR4, AMFR, TNFAIP3, KLRB1, PTGER4, ACTBP6, CD69, RNF168, RPS14P8, JUNB, FOSB, C16orf54, IER2, EGR1, RP11-217O12.1, RPL39P5, JUN, AC000367.1, PTGDR,
BTG2, TRDC, RP3-499B10.3, XXBAC-BPG248L24.12, RGS1, RP4-765C7.2, NFKBIZ, CSRNP1, BTG1, IL18R1, SENP3-EIF4A1, AC241585.1, EIF1, SRSF5, C1orf56, CHMP1B, RASGEF1B, STK17B, APOOL, CD200R1, ZFP36L1, TSPAN32, FES, RP11-494K3.2, EEF1GP1,
CENPCP1, CLK1, TXK, LDHAP3, ARL4A, HPGDS, IL7R, DDX5, H3-3B, GPR183, RP11-599B13.6, TNFRSF25, JUND, CTSW, XXYAC-YRM2136_A.2, RPL21P107, ZFP36L2, DAZAP2, ABC7-42391500H16.4, EIF4A1P4, FXYD5, EXOC3L2, NR4A1, BORCS5, SASH3,
ARHGAP15, CD300LF, KLF4, IL18RAP, CTC-422A18.2, RP11-2I17.1, RASSF1, PDCD4, PLEKHF1, NEK8, AC107982.4, SLC25A45, SCML4, RHOH, UBASH3A, ERN1, RP11-705C15.2, DOCK8-AS1, CCR6, HCG4P11, RP11-44F14.1, ACTBP14, AC245100.1, TAPBPL, FXYD7,
IL12RB1, RPL3P2, U2AF1L4, GABRA3, PTPN22, SLC22A13, TMEM50B, RP11-95M15.2, RP11-25H11.1, RP1-228P16.1, FAM184B, USHBP1, RP11-288E14.2, MDM4, PIK3IP1, CYTIP, TESPA1, EIF4A1P10, PER1, MCL1, EEF1GP3, RNF125, IKZF5, CRACR2A, RP11-85G20.1,
PIM2, B3GAT2, CMTM1, SHE, AC016712.1, TRAT1, GIMAP2, AP000354.2, DGKA, MOGAT3, GGT5, SH2D1B, CA5B, GMFG, CTD-2521M24.4, INPP5K, GIMAP6, NR4A2, IL17RB, RP11-111F16.2, TAGAP, ACTG1P15, FLI1, MTCYBP18, MTND5P10,
LDHAP7, ARID5A, CWC25, RPL32P9, B2M, PRAM1, AK3P5, AL354828.2, CCNHP1, RRN3P1, NXF1, ACAP1, GIMAP1, KLRF1, FLT3LG, RSRP1, RP11-330L19.2, IL16, ADGRD2, APOC1P1, DDIT4, AMD1P4, MIXL1, CDC42SE2, CTD-3148I10.9,
MTRNR2L3, DIS3L, RELT, SNRPCP3, CATSPERB, PHKG1, RP11-44D5.1, RP11-267J23.1, AD000671.6, HEXD, CTC-260F20.3, EEF1A1P10, RPL7P33, RP11-104D3.2, MORN3, TBC1D10C, IL23R, ZBTB25, KRT86, YPEL5, RPL23AP96, LST1, CTD-2370N5.3, RP4-570O12.2, C2orf92,
RP11-353H3.1, SLC36A2, RPL3P12, VWA5A, ELF1, TRMT10B, RPL12P38, RNASEK-C17orf49, TMEM52B, BIN2P2, CKLF, PDE6A, PTGER2, RP11-624J6.2, RP11-463H24.1, CCDC159, ICAM2, C1orf167, TNFSF13B, GLRA3, APOBEC3D, RP11-274E7.2, KCNJ15, P2RX5-TAX1BP3, LBHD1,
RPL31P33, LYPD4, SNRPEP2, IDO2, ING3, RP11-820K3.3, AP1G2, TCF23, NAAA, ARHGDIB, GPS2P1, LAIR1, CENPC, AC069542.1, STING1, CCDC38, GALR1, AC005176.2, AC139143.2, CRPPA, CATSPERG, EEF1A1P36, RP11-1348G14.1, KLF2, IHO1,
CD300C, RP11-809N15.3, RP11-550F7.1, CTD-2022H16.3, CH17-270A2.2, LRRC36, PCDHB1, TNFRSF18, OR7D2, ARL11, SELL, RBBP4P5, ZNF713, ABHD1, ZNF44, MS4A4E, PMS2P7, CATIP, RP11-407P2.1, RP11-15G8.1, OR1AB1P, TRAF3IP3, ANKRD19P, GS1-124K5.2, AC241377.1,
CTD-2054N24.1, ZBTB16, TNFSF11, MFNG, STRC, LINC00674, AC018738.2, DAMA-236L13.20, CYP3A43, CLEC2B, IL2RB, ICOS, RIN3, WFDC8, SEPTIN1, P2RX7, PRR19, AC110926.4, LY9, ZAP70, ARC, RP11-293A21.2, RAB37, AP000936.1, EEF1A1P30

Transcription factor: FOS (Fos proto-oncogene, AP-1 transcription factor subunit)
